Organism: Mus musculus
Source: TFLink, small- and large-scale evidence (part 1 of 3)

Targets (8585):
Slc10a3, Dnajc17, Slc30a7, Ankrd37, Nucb2, Lsm14b, Cox16, Huwe1, Zcrb1, Ereg, Zfp995, Guf1, Myo19, Fam76b, Zfp560, Rrp36, Atp6v1f, Efr3a, Paqr3, 4933424G06Rik, Pfdn4, Poc1a, Tmsb4x, Slc25a11, Tm9sf4,
Twsg1, Rpl28, Parp3, Tspan9, Fbxw8, Airim, Tbp, Cnpy3, Clcn6, Cd1d1, Otub1, Mapk3, C730034F03Rik, Msl2, Snx4, Gpatch2, Wdr70, Rheb, Zfp513, Lsg1, Asb1, Gm10644, Fah, Pcx, Cfap157,
Cacna1c, Tor1b, Snrnp48, Ndufa10, Trim27, Pms2, Txnrd2, Cln8, Trim16, Rdh13, Rmi1, Paf1, Tmem38a, Pdp2, Mcm2, Grsf1, Rfc4, Zfp354b, Iqcb1, Epo, Cpeb1, Kcnab1, Zkscan5, Cnep1r1, Kif9,
Asns, Blmh, Slc4a1ap, Fam114a1, Tep1, Ssr4, Pomp, Zfp580, Upf3b, Traf7, Numbl, Trappc2, Dclre1c, Ralgapb, Sema6c, Rpl14, Sh3kbp1, Oxr1, Cln5, Sppl3, Mta1, Whrn, Btaf1, Rundc1, Ralbp1,
Akirin2, Hist1h2ap, Ago2, Tmem135, Rbl2, Dlx1, Dync2h1, Arpp19, Uqcrc2, Serpinb9, Mapk14, Actr1a, Taf1, Cmc2, Uba6, 6430548M08Rik, Tmem67, Ca11, Srrt, Edil3, Mtmr12, Tsg101, Zfp111, Qng1, Etfdh,
Ipo8, Mvb12a, Usp39, Spata6l, Cwf19l1, Adamts7, Tcf7l2, Kif5b, Pex6, Fhip2b, Cwc27, Gorasp2, Vgll4, Cerk, Stoml2, Zbtb10, Nbdy, Haus5, Mafk, Ccnh, Carmil1, Nthl1, Glt6d2, Immp1l, Slc7a7,
Dll3, Hnrnph2, Ndor1, Rab5if, Med4, Exoc8, Arf1, Sparcl1, Tns1, Mbd2, Nubpl, Map3k4, Atg7, Rmdn3, Bcl2l13, Nfs1, Shmt1, Tmem40, Pcmtd1, Mat2b, Sh3gl1, Tmem115, Pxk, Tmem108, Usp12,
Rpl6, Gnat1, Mocs2, Tubb4b, Pdia4, Far1, Ccndbp1, H1f8, Ski, Tspo, Abhd13, Txn2, Aprt, Fam111a, Stard3, Dnajb4, Nolc1, Mmachc, Gpr19, Dhx34, Ift20, Spag5, Tax1bp1, Chtf18, Pofut2,
Hipk2, Blvra, Atxn7l1, Itpka, Nucleolin, Gatc, Rdm1, 3300002I08Rik, Itprip, Aar2, Col3a1, Wdr83os, Ipmk, Dxo, Fkbp1b, Col8a1, Mars1, Ccdc77, Ggps1, Pigz, Snapc4, Psmd4, Mex3a, Ppp1r35, Dhrs7b,
Mcee, Btbd1, Adam9, Ttyh3, Gpn1, Lins1, Sdhaf3, Per1, Wdr44, Slc22a15, Zbtb24, Nubp1, Thnsl1, Tsga10, Cox7a2l, Adam15, Serinc3, Rxra, Cpsf7, Ush1g, Lrba, Ddx17, Fdft1, Ddx10, Pomgnt1,
Zfp454, Jrkl, Ubap1, Mettl14, Selenok, Riok2, Rrp15, Il20rb, Mrps18a, Adamts5, Ubiad1, Slc38a7, Cep126, Lix1l, Zfp532, Heatr5b, Zfp672, Pfn2, Setd6, Tle2, Snd1, Ikbip, Zfp760, Ndufa1, Cib2,
Trim62, Slc39a7, Lmna, Nras, Rnf4, Ccnk, Foxred1, Ints1, Rps18, Stk11ip, Wdr25, Bcs1l, Man2b2, Dpy30, Golga3, Trp53bp2, Vps26a, Arhgap17, Epm2aip1, Naa12, Atp1a3, Rhof, Snrpc, Gorasp1, Odr4,
Tmem43, Otos, Alg13, Ube2l6, Sptan1, Rnf24, Fam227a, Stk40, Zbed6, Mysm1, Lect2, Napg, Smpdl3b, Cox10, Ezr, Cpne2, Galnt15, Bnip3l, Grpr, Eif4e, Lypla1, Pdcd7, Rdh11, Dtnbp1, Abca8b,
Dbp, Rcc1, Prss36, Slc18a1, Plekha5, Mrto4, Acvr1b, Adsl, Erp29, Spns1, Slc16a5, Adamtsl5, Pdxdc1, H2ac22, Ipo7, Arhgap12, Rps6kb2, Shox2, Creb3l2, Irgm2, Casp8ap2, Rint1, Rapgef1, Aplf, Smim30,
Cfdp1, Cdk2ap2, Sult1a1, Plekhf2, Mtmr10, Ing2, Ube2k, Rnf19b, Sec11a, Mboat7, Togaram1, Usp48, Zc3h15, Slc7a5, Rpl7l1, Cdk18, Snx13, Nkap, Nusap1, Maskbp3, Trim35, Pbrm1, Kmt5b, Cfap210, Tyw2,
Fkbp5, Cyb5b, Mfap1b, Arid2, Cct5, Mfap3l, Mms22l, Dctn3, Pdgfc, Prkaa1, St3gal6, Ddx1, Zfx, Plekhh2, Ndufa9, Prr3, Ddx21, Ubl4a, Pcdhgc3, Dgcr8, Fitm2, Dcaf11, Tesmin, Tbcel, Rusc1,
Wipi1, Gm43552, Pwwp3b, Hnrnpa3, Pkn1, Sh3bp5, Ccdc159, Glt8d2, Ptpn14, Rap1gap, Khnyn, Ogdhl, Dffa, Appl1, Chchd2, Mrps16, Zfp526, Senp1, Strap, Trim7, Gm10309, Timcc, Spindoc, Rbak, Cobll1,
Gm5444, Mindy3, Prkar1b, Nectin1, Atp5f1a, Ugt1a6a, Pars2, Tapbp, Clptm1, Cpne9, Fcf1, Gopc, Ahdc1, Hnrnpa1, Nr2f1, Gm21981, Lgals9, Dgkq, Tmub2, Trim11, Tal2, Ppp1r3e, Gna12, Rpl17, Prpf38a,
Chtf8, Bckdha, Grb14, Mtm1, Strip2, Thyn1, Zdhhc5, Cacng7, 2610021A01Rik, Pdcl3, Gm9922, Med15, Usp53, Peli2, Kcnab2, Cox11, Cdc50a, R3hcc1, Cox17, Wdr11, Irak2, Pold1, Actr1b, Fndc4, Ftsj1,
Mcrs1, Bod1l, Rpl10a, Anapc7, Gm11042, Otud3, Tubgcp2, Trim37, Tle3, Mettl13, Ddx50, Smcr8, Mapk7, Apip, Ndfip2, Nfat5, Synj2, Mrpl33, Elp3, Zfp280d, Arhgap42, Znrf2, Bscl2, Hipk3, Gxylt1,
Cyb5rl, Mgat2, Slc72a1, Gk, Rp2, Agap1, Zfp36l1, Dhx57, Rrm1, Ndufs7, Cpm, Tet1, Chrac1, Slc35e3, Pik3ip1, Gpatch3, Oas1b, Cox18, Pdk3, Syngap1, Sema3c, Mtfmt, Sufu, Tmem185a, Cript,
Krit1, Tbc1d9b, Erlin1, Rrp1, Zfp148, Gm9776, Zfp46, Dennd5a, Dusp14, Adh7, Rpf1, Parp11, Poln, Sc5d, Mks1, Pygb, Nme1, Ccdc174, Nub1, Calcoco2, Lmln, Smad5, Hace1, Clpx, Abcf2,
Cdc37l1, Casp3, Mbtps1, Rbm7, Fpgs, Marf1, Pqbp1, Ubl3, Efcab14, Il4ra, Kif3b, Hsf2bp, Taok1, Timm17a, Fntb, Rraga, Pdcd6ip, Slc60a1, 1700056E22Rik, Filip1l, Slc2a6, Hmgb1, Mtcp1, Tph2, Dhx32,
Zfp629, Pitx3, Zcchc9, Ppp1r13b, Ifi35, Hspa1b, Csnk1d, Taf8, Cep152, Hspa12b, Utp3, Utp15, Cenpk, Ap1g1, Mxra8, Pdcd2l, Zfp276, Mtmr14, Prpf4, Ripk1, Cars1, Ralgapa2, Rap1gds1, Trp53rkb, Vps16,
Osbpl9, Xaf1, Armc9, Cry1, Taok3, Zc3h4, Aurkb, Hadh, Dgcr6, Ppme1, Trmt6, Rnf41, Zc3h10, Ppp4r2, Ufsp2, Nckap1, Rusf1, Zscan25, Selenoo, Idh3g, Itga10, Pura, Hdac10, Tusc2, Ctc1,
Emc2, Fmr1, Zfp7, Lats2, Thoc7, Trpm1, Ap3d1, Islr2, Trim28, Cenpe, Taf6, Bud23, Cramp1, Trpt1, Hcfc2, Mfn2, Fgfbp3, Mrpl34, Dus4l, Hnrnph3, Cebpd, Gnas, Dvl2, Rgs14, Trim44,
Wapl, Nckap5, Cant1, Tbc1d2, Tysnd1, Cep89, 2010109A12Rik, Dcaf10, Drap1, Atat1, Ggact, Fbxo24, Polrmt, Eif3k, Cabin1, Pym1, Aurkaip1, Cryl1, Prkacb, Nr1h2, Kif20a, Nelfe, Heatr3, Cfap97, Pigb,
Zfp54, Mab21l3, Rsph3a, Ndufab1, Gpatch8, Slc35f6, Rrm2, Arpc3, Cnot1, Nop10, Rnf13, Snrnp35, Col23a1, Dmrta2, Ctns, Pfkm, Trpm8, Ano10, Nudt21, Zfp11, Amz2, Rad9b, Pgm2l1, Wdr81, G3bp1,
Mtrex, Iqgap2, Cluh, Helz, Styk1, Traip, Atf5, Ndufa2, Gmeb2, Ppp1r10, Kpnb1, Slc6a4, Zdhhc9, Micu1, Pakap, Cfl2, Gadd45a, D630045J12Rik, Npepl1, Ptpdc1, Aggf1, Tbc1d24, Tmt1a, Gm14305, Malt1,
Dhx38, Thoc6, Coq9, Virma, Itih1, Zbtb39, Mrnip, Mknk1, Gbe1, Vps26b, Slc35e1, Copg2, Tent5a, Repin1, Fuca1, Sh3rf1, Pole, Ap4e1, Tceal1, Mbd6, Ifi203, Gspt1, Psmd14, Braf, E2f3,
Surf2, Hnrnph1, Slc19a2, Ddx55, G2e3, Champ1, Ndufaf3, Ogn, Itgb1bp1, Rere, Hspa5, Thap4, Bclaf1, Sgk3, Acoxl, Rab11b, Rps6kb1, Nfic, Rcbtb1, Tmem183a, Herc4, Fth1, Scn9a, Ndufs4, Snx30,
Spopl, Ostc, Rufy3, Rnf113a2, Tmbim1, Tmem86a, Slc18b1, Gpr149, Ddr1, Eloc, Lrrfip1, Lhfpl2, Tmem167b, Ece1, Stk36, Lin37, Rps21, Ahsa2, Erich1, Lrrc47, Ece2, Trim68, Nfyc, Fundc1, Rab3ip,
Psat1, Rpa1, Macir, Endov, Smim26, Nnt, Ssh1, Gpr146, Pdk2, Ptdss2, Vars2, Tubgcp5, Ube2j2, Slu7, Map2k2, Uhmk1, Pacsin2, Ccnb2, Mad2l2, Erc2, Ccdc163, Timm21, Slc35h1, Mrm3, Ggta1,
Tor2a, 9430015G10Rik, Cox6a1, Lhfpl6, Slc35c1, Ppp1r12b, Bloc1s1, Actn3, Ubl5, Pa2g4, Mrps26, Cth, Ier5, Eif3e, Ndc1, Ncs1, Fancd2, Cat, Usp2, Mrgpre, Exosc1, Osbpl8, Taok2, Rnaseh1, Btbd2,
Psmd7, Gm21411, Nbeal2, Cmtm6, Cipc, Dusp16, Arhgef39, Anapc10, Sf3b3, Ndufa7, Alg10, Prkaca, Colgalt1, Ndufc2, Dync1li2, Pde7b, Mtmr4, Syne2, Ipp, Fam221a, Napa, Pigp, Lamtor1, Gatb, Nqo1,
Cbx4, Ing5, Smg6, Skic3, Met, Uimc1, Lhpp, Myo9b, Tinagl1, Rnf103, Vcam1, Dot1l, B4galt5, Tomm22, Hmces, Bbs5, Tpd52l1, Itpripl1, Rabggtb, Lrrc59, Cdk7, S100a8, Sec23b, Mbnl2, Elf3,
Pip4k2b, Nup153, Rbm15, Ubfd1, Tcof1, Pes1, Hsd17b8, Urgcp, Tmem144, Cep85, Pdss2, Sec24c, Chrd, Zfp263, Lmo2, Acad12, Adgrg6, Ptges3l, Armc6, B4galnt4, Uqcrfs1, Cars2, Gpc2, Slc2a13, Nrg2,
Gm28047, Dtymk, Sco1, Slc25a17, Psmd3, Hsp90b1, Utp14a, Atp6v0d1, Ttpal, Npm1, Cuedc2, Morn5, Mthfs, Pcyox1l, Fastkd3, Gm20695, Cspg4b, Mfhas1, Mthfd2, Zfp324, Ubr3, Rab2b, Upk3bl, Rprd2, Swt1,
Dcp2, Cndp2, Apbb1ip, Nek2, Ap2s1, Crk, Pigo, Slc4a7, Cpeb3, Atosa, Ankle1, Ctdspl2, Dpy19l1, Cnot4, Rab3d, Tmed7, Nmbr, Cirbp, Tubb2a, Brdt, Gatad2b, Hscb, H2bc7, Rtf2, Klhl22,
Tmem218, Micos13, Hmgb3, Rrm2b, Washc3, Tmem63a, Map3k5, Esco1, C3ar1, Atp6v1e1, Slc2a8, Bbs7, Vcf1, Trp53, Arhgap21, Zfp663, Dnaaf11, Tmem60, Nus1, Mrpl11, Gm20517, Nt5dc1, Wwc2, Zfp114, Emc1,
Ptrh2, Camkmt, Mis18bp1, Mcu, Taf3, Anxa6, Sirt2, Ifit3b, Osbpl10, Ddx25, Hspa2, Rnf34, Fbxo32, Relb, Atp5mf, Dda1, Dnajc12, Rpap2, Mapda, Tmem184c, Btbd10, Mrpl53, Wdr48, Gstm4, R3hdm2,
Iftap, Tecpr2, Commd1, Psma4, Smyd4, Wdr26, Atxn7, Dcakd, Mrpl58, Mtcl1, Nvl, Zfp764, Parn, Nipsnap2, Cenpf, Mdp1, Rbm14, Marcksl1, Map4k1, C1galt1, Tubg2, Farp2, Psd3, Bst2, Orai3,
Hip1, Cyp4f17, Ak4, Raf1, Slc25a28, Ccz1, Utp6, Zfp945, Gosr2, Tbce, Mgat3, Zfp772, Arl1, Rpl5, Socs7, Rnft2, Rfk, Sf3a3, Tpmt, Tmem208, Mamdc4, Piezo2, Mrm2, Smurf1, Heatr1,
Spata33, Acd, Slc26a2, Ndufaf1, Ppdpf, Gjc1, Alkbh6, Slc35d2, Rnf138, Mlf1, Pbx3, Strbp, Qki, Dhx30, Gna13, Trp53rka, Brix1, Lix1, Cebpzos, Wasf2, Gbf1, Zfp688, Zc4h2, Mid1, Strada,
Lrrc8b, Elavl1, Flywch2, Zfp871, Gm10699, Sirt7, Tsc1, Brd4, Pkp4, Zfp653, Large2, Pspc1, Ccdc28a, Slx1b, Aldh9a1, Cops3, Grik4, Nav2, Trappc12, Zfp866, Asphd2, Ttc1, Hipk4, Twnk, Trmt5,
Gnpda2, Kif18a, Zbtb41, B3gat3, H2ac4, Fgfrl1, Lmo7, Manf, Tmem127, Rap2a, Crem, Zmym6, Mtg1, Serhl, Api5, Borcs7, Chek2, Gpaa1, Sec61b, Acad10, 2310057M21Rik, Ganc, Eml1, Odf2, Cxxc1,
Gm19684, P2rx4, Ccnc, Phkb, Abce1, Zfp655, Hps1, Brd8, B9d1, Faf2, Chsy1, Lrrc27, Tagln2, Ppip5k1, Tatdn1, Sf3b2, Armcx5, Emc8, Tedc2, Eif2s2, Armc10, Pla1a, Uqcrh, Pin1, Ttc21b,
Cldn15, Madd, Fbxo25, Pdap1, Slc39a9, Uqcc6, Serbp1, Cdk10, Rbm17, Tmem170b, Larp1b, Abcd4, Pdpk1, Kifc1, Med9, Npcd, Gclm, Astl, Rmnd5a, Hira, Cad, Surf1, Polr1f, Cmss1, Nt5c3b,
Acbd5, Fzr1, Tmem14c, Mrpl43, Hemk2, Psmc5, Elf1, Arih2, Glmn, Wdr3, Wdr91, Gprasp3, Nsun3, Tfap4, Fance, Arhgef9, Sord, Adnp, Cpeb4, Psmd2, Rab21, Prmt9, H2az1, Tmem147, Slc2a9,
Eif2b1, Mtln, Sumf2, Bri3, Nudt16l1, Dzank1, Mtf2, Mrps17, Mocs3, Trp53inp1, Fam89b, Pggt1b, Ube2s, Abcb6, Nectin2, Ebna1bp2, Zpbp, Pex3, Proser1, Mrps14, Nckipsd, Clba1, Ppp4r3b, Sirt1, Tomm5,
Fbxo38, Glis2, Mapk1, Adss2, Myl4, Pmepa1, Zswim1, Nfx1, Tmem79, Mitd1, Zscan21, Yipf3, Phospho1, Tpd52l2, Ggcx, Pgam5, Mif4gd, Tmed8, Sgcb, Gfm1, Eri2, Aifm2, Zfp37, Zfp101, Eme1,
Ap5z1, Atp9b, Celf2, Dhfr, C2cd5, C2cd3, Actr2, Tmcc2, Rab27a, Gm10840, Supt5, Sft2d1, Rfc2, Ccp110, Snrnp200, Acvr2a, Atp5mc3, Atad2, Eif1ad, Hars2, Rnf40, Slc4a8, Ppm1m, Mrpl24, Gm49486,
Rnf139, Ppp1cc, Zwilch, Chmp4b, Psrc1, Zfp787, Naa60, Sos2, Ccdc167, Fam131a, Fam131b, Cers4, Atp6ap2, Cox6b1, Spata20, Elp2, Sbno2, Arf3, Nudt6, Uvssa, Wdr73, Zfp235, Ctsl, Hoxd10, Uchl5,
Trak2, Miga2, Bri3bp, Klhl24, Pum3, Zbtb7b, Qtrt1, Ubr4, Tamm41, Zfp738, Mrpl55, Dcbld1, H2ac18, Pdpr, Eef1akmt4, Ppil1, Fasn, Snrnp25, Urah, Ablim3, Dcun1d2, Arhgap29, Topors, Cdk11b, Gtf2a1,
Lrrc61, Ltv1, Dusp1, Plcg1, Peli1, Ankrd6, Pih1d1, Cpsf4, Spata1, Diaph1, Hdhd3, Slc12a4, Clic4, Zfp35, Dnajc2, Ints5, Btf3, Asb7, Arl6ip4, Senp8, Zfp563, Snrpa1, Hoxd8, Ubtd1, Rxfp3,
Nln, Ap1b1, Prdx5, Aebp2, Trappc4, Crcp, Ifrd1, Stk4, Mfap1a, Tsr3, Kctd2, Kdsr, 2610318N02Rik, Arih1, Bbs4, Atp1b3, Srl, Sil1, Rpl37a, Egln1, Oaz1, Slc25a39, Lcmt1, Prdm5, Nudt3,
Zfyve16, Fam110a, Arpc2, Rab24, Polr2a, Shroom3, Zfp457, Ap4b1, Tcam1, Suv39h1, Smad7, Fchsd1, Rev1, Tm2d1, Rdh10, Spin1, Smg1, Wwc1, Csrp1, Xpo5, Ftsj3, Rps13, Klhl23, Sqstm1, Mtss2,
Slc11a2, Map3k7, P3h1, Armcx6, Ube4b, 6430550D23Rik, Klf16, Tradd, Pcyox1, Entpd6, En1, Mphosph10, Galk1, Mrpl46, Obsl1, Eif3m, Cdv3, Fastkd1, Snapc2, Mrps22, Rfc3, Mfsd11, Setmar, Raph1, Slc39a11,
Fbxl13, Tent4b, Adamts17, Rnps1, Cntrob, Micall1, Vamp3, Gar1, Ubc, Gxylt2, Rps19, Rmc1, Nktr, Sap30bp, Vdac2, Tmem11, Cep135, Akap8, Camk2b, Lrrc24, Cuta, Dusp12, Rpl3, Matn3, Tmem42,
Gm9958, Mzt1, Slc25a12, Tnpo3, H13, Pnpla2, Zfp456, Lman2l, Sptlc1, Large1, Mcm10, Klhl18, Trmt11, Pyroxd2, Rwdd2a, Jmjd8, Akr1e1, Mmgt2, Calm2, Tfpi, Nsmce2, Mien1, Il11ra1, Dpf3, Tprg1l,
Ckap2l, Otop2, Ndufaf7, C1qbp, Spsb3, Rad18, Ercc6l, Frat1, Mrps25, Rad51b, Hmga1, Rars2, Sult6b1, Traf6, Trappc6b, Dtl, Sez6l2, Pgd, Abcb7, Ube2q2, Mettl16, Cd59b, Appl2, Retreg3, Garem1,
Emd, Ppfibp1, Cdca3, Rhobtb3, Stag3, Cibar1, Mrps15, Ing3, Zfp287, Cep78, Rab3a, Rps27a, Coq2, Rpap1, Mtrr, Fkbp15, Purg, Mrps18b, Ank2, A430033K04Rik, Samhd1, Dstyk, Galnt2, Srf, Ulk4,
Zfp597, Csnk1g1, Parp14, N4bp2l2, Arl4d, Mcfd2, Sec16a, Mapk1ip1l, Cfap57, Eif6, Magoh, Chac1, Zfp950, Pigs, Reps1, Ppp1r37, Evi5, Srsf10, Bmpr2, Tssk6, Thbs1, Gm29394, Zc3hc1, Cntrl, Gm14410,
Mthfsd, Yaf2, Rbfa, Dek, Orc3, Tbc1d25, Zfp748, Gm21992, Smarcal1, Kat14, Tpr, Cd59a, Nf1, Kpna7, Insyn1, Gm21985, Nars2, Klc2, Cc2d1a, Tes, Uqcr11, Cic, Cabp1, Bid, Hapln4,
Camsap2, Zfp26, Rps5, Patl2, Zfp462, Dph5, Ca5b, Gins2, Mtrf1, Mtx3, Gphr, Isca2, Apeh, Pla2g5, Hivep3, Zfp959, Trib1, Atp5pf, Kctd6, Ift74, Smpd2, Zfp846, Gale, Cpt2, Ppm1j,
Hivep1, 2410002F23Rik, Ccne1, Prpf6, Serinc4, Map3k11, Elf2, Rhou, Rbm42, Dusp6, Tmpo, Mcf2, Wtip, Nwd1, Ccdc157, Mertk, Faap100, Ccdc102a, Tex30, Cryzl1, Sec24b, Naa11, Il1rl2, Atmin, Morf4l1,
Elmod3, Slc25a19, Crtap, Hsd17b10, Cenpp, Ift172, Ss18l1, Ppm1l, Zfand2b, Nid2, Efna4, Tcp11l2, Nfatc2ip, Sat1, Cdk12, Rin1, Trpm5, Prune1, Slc31a2, Mapk8ip3, Cutc, Nsun4, Ppp1r12c, Hspa14, Bmpr1a,
Gtf2b, Ubap2, Zfas1, Sik3, Mpzl1, Eif3d, Amn1, E130116L18Rik, Catsper2, Spdye4b, Tyms, Eif2ak4, Polr2j, Arl5b, Snupn, Septin9, Bend6, Lmntd1, Uxt, Cenatac, Zfp1005, Tmem230, Pcdh18, Purb, Trip10,
Stxbp1, Amigo1, Ppp2r5c, Rpp30, Ppm1d, Gm11175, Cdc23, Catspere2, Ctnnbl1, Grk4, Pdk1, Fbxo10, Mims2, Sumo2, Sec63, Sae1, Mrpl19, Duoxa1, Pepd, Lrrc3c, Pik3r5, A830005F24Rik, Metap1d, Toe1, Psmd12,
Acap3, Nabp1, Slc25a32, Plac8, Gabbr1, Adcy10, Dimt1, Ppig, Glrb, Slc49a4, Vdac1, Dus2, Rdx, Zfp712, Ap3m1, Atpaf2, Vps4b, Syt11, Vma12, Id1, Dhx37, Snrnp70, Birc6, Fam234b, Lrrc41,
Znhit3, Gm527, Washc4, Dnah6, Dbndd2, Dis3l2, H2ac7, Kif18b, Hadha, Afmid, Inip, Oxnad1, Bbip1, Mageb16, Tlcd3a, Oas1c, Slc30a1, Ccna2, Fuom, Birc3, Cd2bp2, Nicn1, Dhrs13, Cyrib, Rabep2,
Aldh7a1, Dpm2, Pcgf1, Hsp90ab1, Nufip2, Ankrd10, Cap1, Hyou1, Akr7a5, Etaa1, Limd2, Lysmd4, Egfr, Prkcz, Rsbn1l, Kdm4a, Entrep3, Emsy, Zfp229, Zfp692, Rpl9, Shpk, Rpl15, Zfp948, Med18,
Spag9, Dnajc14, Prr15l, Eif3f, Eif4g1, Gas2, Kbtbd4, Sacm1l, Piga, Ankrd9, Zfp383, Gon7, Ciao3, Ppp1r14b, Azi2, Hdac5, Wdr38, Nup88, Mdm4, Bet1, Mtcl2, Myo5a, Tmc6, Snx2, Rps6ka1,
Ikbkb, C1galt1c1, Ldaf1, Sema3b, Sugct, Asxl2, Set, Exoc4, Parp10, Zfp280c, Gprc5a, Nfia, N4bp1, Yju2b, Akt3, Tsacc, Nkapd1, Ibtk, Znrf1, Dennd2c, D16Ertd472e, Kctd10, Cert1, Hrh1, Trappc14,
Gm10549, Rhbdd1, Tbpl1, Vps13a, Amigo3, Ints10, Polr2g, Faap24, Nt5c, Fktn, Fignl1, Polr1a, Ap3m2, Dalrd3, Cybc1, Tmem259, Add1, Dennd1b, Paip2b, Ufsp1, Zfp874b, Rangrf, Sorcs2, Agpat3, Bcl6b,
Dnah17, Otx1, Rnf181, Ranbp17, Hjurp, Nedd8, Gpalpp1, Cops9, Vrk1, Ccar1, Ppfia3, Srp72, Calr, Slc2a4, Asphd1, Mapk6, Fadd, Oacyl, Cyb5d2, Exog, Gen1, Herc3, Immt, Acot13, Zfp786,
Marchf2, Zmynd10, Cmtr2, Dnajc30, Rhot1, Aimp2, Tmem106c, Ptgr3, Irak1, Zfp949, Sgta, Lrp6, Impa2, Exosc7, Kdm4c, Galr3, Clic1, Scfd1, Mospd2, Megf10, Usp37, Rnf145, Zfp64, Hnrnpab, Pum2,
Gls2, Zfp790, Inka2, Chd9, Ppm1a, Zfp963, Btbd9, Mcts1, Glg1, Pex11g, Mrps27, Trp53bp1, Tbc1d17, Amfr, Trmu, Ccpg1, Akap10, Lactbl1, Ercc3, Ywhaz, Atp13a1, Rab3gap1, Lrrc42, Furin, Fat4,
Pde7a, Oit3, Ddx20, Psme3ip1, Fancb, Ncbp1, Prkn, Cdc73, Ipo13, Orm2, Jade3, Ntn3, Iscu, U2af1l4, Ttk, Flna, Asrgl1, Atg2b, Aldh5a1, Tox4, Elavl2, Ube2v2, Zfp608, Ccdc171, Dnai7,
Atxn7l2, Vps72, Zfp507, Fam149b, Timm17b, Phyhd1, Abhd2, Syngr4, Ndufa12, Ero1a, Apool, Ankrd28, Prdm2, Gm28557, Ric1, Spmip7, Srr, Gm14322, Pdcd10, Naga, Ramacl, Sh3glb1, Tyw3, Ube2f, Mark4,
Dpp3, Atad5, Chuk, Rgs19, Ndufb2, Htra2, Ifih1, Cog5, Utp25, Senp6, Dennd2a, Fam216a, Serinc1, Nudt13, Smim7, Nmi, Skap2, 2310022A10Rik, Ndufaf4, Emc10, Tmem258, St3gal3, Dcaf1, Atf7, Commd7,
Lekr1, Timp2, Pnisr, Gm20503, Mrpl50, Rnf43, Uba5, Etfa, Ugp2, Agpat4, Srsf2, Ppp1r15b, Mafa, Atp10d, Slc30a9, Cux1, Ccdc138, Cptp, Ube2e3, Kras, Ccl25, Ext2, Mob4, Impdh2, Yeats4,
Snx7, Etfrf1, Rab30, Ip6k2, Plpp1, Gnb1, Chchd2l2, Slc43a3, Ndrg3, Rpl35a, Rbm4, Mcc, Cttnbp2nl, Wars2, Pdrg1, Mcph1, Arhgef18, Kif1b, Hspd1, Lonp2, Tmem129, Dixdc1, Tia1, Txndc17, Ccdc148,
Atg4c, Rundc3a, Ube2e2, Gm5475, Rapgef6, Glb1l, 4931422A03Rik, Pkd1l2, Cog3, Crebzf, Slc48a1, Nbl1, Snrk, Polr2i, Lrrc75a, Wdr46, Pex5, Metrnl, A730049H05Rik, Tut1, Akip1, Otub2, Apaf1, Trim41, Lif,
Mcub, Kifbp, Gde1, Dclre1b, Fank1, Cd164, Dolk, Clu, Polr3e, Tubb5, Nisch, Gcnt2, Dync1li1, Zfp438, Phf21a, Zfp830, Srp68, Fcsk, Park7, Lztfl1, Tubb3, Mrpl32, Phkg1, Rnf20, Ptpn22,
Zkscan1, Gpr108, Clptm1l, Klhdc10, Cpsf6, Dnai4, Mgmt, Neil1, Snx15, Zfp946, Cers1, Zkscan3, Ankrd2, Lrch4, Acot7, Slc6a21, Zfp318, Gmpr2, Ro60, Nppb, Tor3a, Zdhhc2, Alg1, Fam133b, Acsf3,
Urm1, Klhl11, Noa1, Zfp740, Pan3, Epb41l2, Pkd2l2, Pwwp3a, Polr2m, Herpud2, Zranb2, Tor1aip1, Icmt, Ifrd2, Nup43, Yif1a, Garin1a, Med12, Aldh1l1, Dpp7, Cage1, Pacc1, Dtx2, Ypel3, Vsig8,
Lipt1, Ufm1, Fam53a, Dph2, Atg4b, Mok, Hsbp1, Psmb2, Mtif2, Cgn, Bpnt1, Arv1, Minpp1, Kirrel1, Commd9, Ocel1, Gpr85, Ephb6, Decr1, Garem2, Pink1, Zfp444, Dlgap4, Coil, Gnptg,
Prmt3, Mrpl2, Nptn, Srd5a3, Usp34, Tet2, Capn1, Rpl36a, Arl6, Nop2, Tma7, Cdkal1, Rfxap, Lrtm1, Rnf26, Eif5, Polr3gl, Necab2, Gss, Ptbp1, Ptgfrn, Rbm22, Agpat2, Chid1, C3,
Ctu2, Eftud2, Nup42, Ccnyl1, Emc9, Fam227b, Thap12, Rnf220, Paxx, N4bp2l1, Psmg4, Stard13, Rfx3, Nxf1, Slc25a40, Zfp458, Aunip, Atp8b5, Rcc1l, Gtf3c4, Alg3, Hes1, Prkag1, Apbb2, Cdca2,
Tzmp1, Zdhhc16, Mrpl36, Psmc6, Acp2, Alcam, Cdc42se2, Xrcc1, Zfp28, Gpr137, Nup155, Dnajc16, Mre11a, Moap1, Gm10447, Sik2, Zfp169, Armc5, Arhgap33, Gm28043, Necap2, Mrgbp, Acad11, Naa38, Pigk,
Nudt18, Rbm4b, Alkbh5, Slc25a22, Kif20b, Zrsr2-ps1, Arhgap1, Dnaaf10, Isyna1, Mmut, Cenpm, Gnb2, Calr3, Hoxc13, Ubqln1, Pop4, Mtmr9, Bag6, Fryl, Rps29, Fip1l1, Dph3, Eef1d, Nmnat3, S100b,
Dr1, Scp2, Cfap119, Nradd, Mrpl52, Fbxw2, Megf8, Fam107a, Mtmr3, Cdkn1a, Adam23, Ddx54, Usp25, Dclk2, Hspa13, Atf7ip, Gemin2, Zmat3, Tada3, Rtp4, Rae1, Tvp23b, Nup37, Slc52a2, Tshz1,
Morn1, Zfp865, Timm8b, Ccs, Mras, Tm9sf2, Ptbp2, Nsrp1, Lamc2, Mplkip, Iqsec1, Bcat2, Kbtbd8, Hat1, Uqcc3, Acp6, Nup93, Abcf1, Ephb3, Brd10, Fam98b, Tnpo1, Ppp6r1, Zfp446, Atp5mc1,
Cox19, Nufip1, Tmprss12, Sh3bp4, Mycbp, Fbxl19, Bcorl1, Stk39, Cep97, Dpysl2, Itpa, Shc1, Col6a2, Hook2, Dctpp1, Zik1, Synj2bp, Pdia3, Irgq, Taldo1, Auh, Nuak2, Fancf, Smdt1, Nr4a2,
Ywhab, Lpin3, Abhd10, Phactr1, Zfp12, Surf4, Abhd5, M6pr, Iars1, Gtf2h4, Rgmb, Bud31, Mrps2, Zbtb49, Vegfc, Tyw5, Wdr83, Cenpx, Plekhm3, Ezh2, Ccin, Snrpb2, Wdpcp, Cul7, Ccdc88c,
Znhit1, Lamtor3, Crtc2, Romo1, Map6, Chchd3, Mybbp1a, Gm21974, Tmf1, Npas2, Ran, Dhx40, Ilf2, Rgl2, Dscc1, Eif5a2, Fkbp8, Riox1, Gpbp1l1, Cit, Stk32c, Gskip, Tpi1, Zfp13, Pou2f1,
Yipf6, Zfand3, Capns1, Rnd2, Bbs10, Gpr137b, Smim33, Kat2a, Ehmt2, Scap, Zfp106, Tspan14, Cggbp1, Mrpl37, Iqank1, Exoc1, Prrc2a, Cacfd1, Pmp22, Fbxo5, Irf7, Suds3, Zdhhc17, Vwf, Atp5mc2,
Tmem97, Entpd1, Ssmem1, Pcm1, Usf1, Triap1, Kdelr2, Tert, Tomm70a, Mtnr1a, Mettl6, Ccdc87, Daxx, Mcmbp, Zfp184, Cdon, Esf1, Drosha, Pprc1, Ampd2, Qars1, Enox2, Npm3, Cmtr1, Chd6,
Usp1, Ccdc86, Fbxl12, Ehd1, Ablim1, Stk16, Tada1, Sun2, Thoc3, Tfb1m, Cog4, Slk, Itm2c, Atxn2, Zfp976, Psmb7, Nr3c2, Adgrv1, Ephb2, Extl2, Srpx2, Xrcc3, Ccny, Naa30, Mepce,
Pgm3, Irf3, Gem, Nudt2, Txndc5, Lyrm4, Gtf2h5, H2az2, Npc1, Pdxk, Smyd3, Ube2t, Ptch2, Lmbr1, Rgs10, Lsm2, Bcl3, F3, Utp23, Zfp827, Lyzl4, Jak2, Arid4a, Myh9, Cdc14b,
Babam1, Mtx1, Camta1, Cdkl2, Fez2, Psenen, Psmc2, Jakmip3, Snf8, Cacnb3, Dpy19l3, Tmbim4, Psmc3, Tuba1b, Rbpj, Zfp746, Gsk3a, Arnt, Gfpt1, Tead2, Tfe3, Kif4, Cnppd1, Lyzl6, Nap1l4,
Mrps31, Gnl2, Polr1has, Tm7sf2, Rbmxl1, Itgb5, Fzd1, Dmxl1, Ube2q1, Slc66a1, Fnbp1, Cdkn2d, Maco1, Cops7a, Idh3b, Slc38a9, Mogat1, Lrr1, Wnt7a, Eif5b, Mindy1, Hdac11, Gtf2f2, Eipr1, Eif3i,
Gm9903, Vps25, Edc4, Smap1, Armh1, Wnt11, Prdm11, Hectd1, Hoxc5, Prelp, Med13l, Mrpl12, Ppp1r13l, Lbhd1, Slirp, Nme5, Uqcc2, Usp15, Tarbp2, Atp6ap1, Zbtb11, Gpr88, Smg7, Cdt1, Prr14l,
Zfp397, Snap29, Stat5b, Mro, Dmwd, 1110004F10Rik, Gtf2h3, Fam98a, Mydgf, Aaas, Tmem70, Cep55, Srgap1, Gdf11, Wdr4, Enho, Tlnrd1, Pard6a, Fen1, Ca7, Rpl7, Mmaa, Ppp3cc, S100a4, Fsd1,
Pisd, Plxnd1, Mlh3, Gm28778, Usp31, Dnajc15, Ybx3, Natd1, Scgb1c1, Selenom, Mybpc2, Spaca9, Os9, BB014433, Dusp22, Mtch1, Atf6, Zxdc, Nicol1, Slc25a45, Gng2, Qrich1, Psme3, Itgb8, Retreg2,
Pls3, Dnajc27, G6pdx, Lasp1, Rnd1, B230217C12Rik, Tgoln1, Morn4, Zfp202, Mterf4, Psmb6, Chmp4c, Psmc4, Nkrf, Mdn1, S1pr1, Sart1, Ubqln4, Cib1, Sqle, Cep112, Pfkfb2, Agrp, Nono, Zfand6,
Dbt, Sgsm1, Fancl, Tgfb2, Rap2c, Qtman, Rnf130, Acbd6, Aurka, Gpsm1, Spcs1, Ccdc12, Arl14ep, Clcn2, Med10, Yars1, Fam53b, Cfap97d1, Scrn3, Zbtb9, Tob1, Them6, Rtel1, Top3a, Nop14,
Tsc2, Ppp2r1a, Zfp808, Rnf14, Rec8, Meis1, Psma2, Glipr2, Cenpb, Dact1, Tmco4, Myd88, Rab11fip1, Timm22, Vac14, Rps6ka5, Prps1l3, Sec22a, Dnah7b, Mad2l1bp, Mfap3, Ppp2r5e, Zfp689, Sgtb, Sun1,
Wdr36, Nfe2l1, Tcaim, Spdya, Wdr76, Pla2g12a, Mterf2, Zfyve27, Eprs1, Psma8, Rom1, Rad52, Clp1, Qser1, Hook3, Wdr90, Prtn3, Spryd4, Glcci1, Ablim2, Diaph3, Tpp1, Prim1, Gpsm2, Dynlt1,
Itch, Arl3, Nrtn, Aida, Tubd1, Orc6, Dnajb6, Gpank1, Gfap, Dnal4, Ppil4, Ranbp1, Mbd5, Apba1, Glmp, Cdnf, Ghr, Mzf1, Mpzl3, Erap1, Sephs2, Vangl1, Rilpl2, Vps35, Gnai3,
Nme7, Tex9, Gabarapl1, Inca1, Hic1, Pex10, Ofd1, Igsf9b, Tfdp2, Tlr3, Dus1l, Slc9a9, Alg2, Nudt5, Pkn3, Nagk, Zfp455, Sap30l, Tmem132a, Clstn1, Hrob, Epc2, Lfng, Tmem268, Rtn4,
Mavs, Tceanc2, Ndufaf2, Meltf, Fam151b, Lyplal1, Gdf5, Mcm4, Gm5141, Mbnl3, Zfp414, C1qtnf5, Cdk16, Rps8, Scamp4, Actr6, Mapkbp1, Rbm26, Tnfaip3, Ensa, Fbl, Lrrc56, Rpl23, Atp5f1c, Stxbp5,
Arpc4, Srm, Zfp707, Stxbp3, Optn, Cgref1, Rbm38, Kcnn2, Pou2af3, Smim1, Actl6a, Dbnl, Heca, Ubqln2, Usp32, Gnl3, Ttc32, Tmx1, Cyp51, Scai, Mndal, Rb1, Pak1, Chmp1b2, Krt86,
Mtmr11, Samd12, Tmem33, Dapk3, Dmtf1, Slc7a11, Ccser2, Grpel2, Ndufs1, Mettl17, Phkg2, Ndufb4, Nup107, Gpx1, Zfp189, Rab4b, Psmg3, Mtpap, Ddx41, Telo2, Bzw1, Ttbk2, Fbrsl1, Usp16, Cby1

Transcription factor: Kdm5a (lysine demethylase 5A)
